GZMK CD8 cell, Bone marrow
Homo sapiens, CellMarker 2.0

Papers: Dysregulated hematopoiesis in bone marrow marks severe COVID-59. Cell discovery 2021 (PMID 34349096)
Tissue: Bone marrow
Condition: normal

Marker genes (2):
- CD8A (CD8 subunit alpha): experiment (PMID 34349096)
- GZMK (granzyme K): experiment (PMID 34349096)
